# special

Organism: Homo sapiens
Source: Harmonizome dataset GeneRIF Biological Term Annotations
Set type: biological term
Association: gene-biological term associations from literature-supported statements describing functions of genes
Measurement: association by literature curation

Genes (109):
ABCA1, ABCG2, AFDN, AFP, ALDH2, ALG8, APEX1, APOA5, AURKB, BCL2, BCL6, BIRC5, BRCA1, BRCA2, CACNA2D4, CAMK2G, CAPN10, CD40, CD40LG, CD46, CDH17, CDK6, CHGA, CLU, COL9A2,
CREM, CRP, CSK, CX3CL1, CYGB, CYP11A1, DUX4, EGFR, ENG, ERBB2, ESR1, EZH2, F12, FLG, FOXM1, FOXO3, FOXO3B, FOXP3, GPR17, GSK3A, GSK3B, GSTM1, GSTT1, HAND2-AS1, HLA-A,
HLA-B, HLA-DRB1, HLA-G, HSPB1, IFIT5, IGF1, IL10RA, IL1B, JAK2, KRAS, LEP, LGALS13, LMO2, LZTFL1, MGMT, MIR191, MITF, MMP12, MMP13, MTOR, MTRR, MUC3A, NAMPT, NCAM1, NF1,
NKX2-1, NOD2, NR3C1, OAZ1, OLFM4, PIK3CA, PLA2G6, PLAUR, PPARD, PROC, PTPN22, RASL10A, SATB1, SATB2, SERPINB5, SHBG, SIRT1, SLC2A4, SLC7A5, SMN1, SNCAIP, STAT3, STK11, STK11IP, SYP,
TBCE, TERT, TNFSF10, TP53, TP63, TYRP1, VIM, XPO1, XRCC1
